GO term: regulation of cellular hyperosmotic salinity response
Species: Mus musculus
Database: Gene Ontology annotations
Description: Any process that modulates the frequency, rate or extent of cellular hyperosmotic salinity response.
Identifier: GO:1900069
Synonyms: regulation of cellular response to hyperosmotic salt stress
Parent terms: is a regulation of cellular response to osmotic stress; is a regulation of response to salt stress
Regulates: regulates cellular hyperosmotic salinity response
Aspect: biological process
Evidence codes: IEA electronic annotation; ISO sequence orthology; ISS sequence or structural similarity

Genes annotated directly: involved in, ISS; IEA; ISO (4):
Slc25a23, Micu1, Efhd1, Letm1
